Organism: Mus musculus
Source: CellMarker 2.0
Tissue: Hypothalamus
Condition: normal

Marker genes (6):
- Cd24a (CD24a antigen): experiment (PMID 33685491)
- Ecrg4 (ECRG4 augurin precursor): experiment (PMID 35387656)
- Enpp2 (ectonucleotide pyrophosphatase/phosphodiesterase 2): experiment (PMID 35387656)
- Foxj1 (forkhead box J1): experiment (PMID 32868762)
- Rax (retina and anterior neural fold homeobox): experiment (PMID 32868762)
- Ttr (transthyretin): experiment (PMID 35387656)

Cell type: Ependymal cell, Hypothalamus
Cell Ontology: CL:0000065
Papers: The cellular and molecular landscape of hypothalamic patterning and differentiation from embryonic to late postnatal development. Nature communications 2020 (PMID 32868762) | Giotto: a toolbox for integrative analysis and visualization of spatial expression data. Genome biology 2021 (PMID 33685491) | Single-cell transcriptomics of the ventral posterolateral nucleus-enriched thalamic regions from HSV-9-infected mice reveal a novel microglia/microglia-like transcriptional response. Journal of neuroinflammation 2022 (PMID 35387656)
